# ZNF7

Organism: Homo sapiens
Source: Harmonizome dataset Pathway Commons Protein-Protein Interactions
Set type: interacting protein
Association: protein-protein associations from low-throughput or high-throughput protein-protein interaction data
Measurement: association by data aggregation

zinc finger protein 7.  (NCBI Entrez Gene Database, 7553)

Genes (7):
MAPK3, ZNF16, TADA3, MAX, UBC, RPL7, MYC

Link: http://www.ncbi.nlm.nih.gov/gene/7553
